Organism: Homo sapiens
Source: Harmonizome dataset Allen Brain Atlas Adult Human Brain Tissue Gene Expression Profiles
Set type: tissue
Association: gene-tissue associations by differential expression of gene across tissues
Measurement: gene expression by microarray

High expression (446):
UCMA, LOC389332, GNB4, LYZL4, CCN4, LOC100132062, KLC1, LOC131055, GID4, NOL4L, TARS2, SELENOW, LOC284072, ISY1, RRP7BP, SAP130, KRT1, NTNG2, PPIAL4A, GLYATL2, RAC1, NAA10, DBNL, FHL3, OLFML2B,
LCMT1, NUBPL, LOC440792, HECTD3, YY1P2, CHMP6, NCAM1-AS1, RABGAP1, GDF1, PLPBP, PWP2, CERS4, PSMC6, TSR2, TMEM59L, ARL10, TECPR1, LOC344593, HERC6, SPATA31C1, LAGE3, ADCK1, RIC8A, GTPBP6, COL20A1,
MECR, MED16, LOC126170, AP2S1, TRMT1, SLA, IQCF3, ENOX1, TOPBP1, PTRH2, GPR160, BCAN, GNB2, INTS3, BCKDK, THRA, COA8, ATP6V0D1, CDH13, FLAD1, DUS2, C12orf43, BYSL, NUDT14, THEMIS,
CHMP2A, ACOT2, TRAPPC6A, MAPKAPK5, GBA1LP, MED27, TBCD, SAMD1, MRTO4, GGCX, PXMP4, DDOST, WBP11, GOSR2, ANGPTL6, EMID1, ANXA1, SRR, CYP26A1, PSMB6, MVD, PMVK, MEIOB, PPM1G, ERI3,
SGTA, RBSN, NAA11, POTEKP, PBX4, NAF1, IL34, CORO1A, MRPS18B, B4GALNT3, CD5, PPIAP31, KIAA1671, METTL2B, GJB5, MFSD12, M1AP, SLN, CORO1C, COMMD9, H4C12, ADCK2, FAHD2A, TRIM6, DNAJA1,
PNMA8B, LOC729313, PITPNM3, CHID1, LOC148413, STARD3, C9orf78, CHST1, CA5BP1, RAD23A, ARL16, TUBB2A, YIPF3, LYPD8, ENO1, NR4A2, DNAL4, GBA1, LARP4B, TMEM53, AMDHD2, ATG7, CEP63, MAP6, ANGPTL1,
SRM, RRP1, NAXE, FADS3, KRT16P2, FBXO38, PSMA7, GSG1, SPPL3, SOX5, NPHS1, LOC100287590, TMEM131, IFNAR1, GPATCH3, SH3GLB2, SKAP2, HABP2, CXADR, EXD3, WDR24, MESP1, ANAPC15, ATP5MC2, HFE,
FTH1, WDR86-AS1, TCF25, GET4, GFUS, TIPE1, PDHB, ATP6V0C, RASAL1, LOC148430, MCM4, OR4K1, MIS12, PMM2, LOC728327, CD2BP2, IGSF8, CNIH2, TKFC, GALNT1, RXFP1, DENND10, CD177, MRPL28, GALNT4,
DDX49, SERF1A, INF2, UBE2MP1, DAG1, TEX47, METTL6, R3HCC1, USE1, OTUB1, UFC1, SCARA5, FAHD2B, KLK5, CBX4, RPL28, FXYD6, CFD, FZR1, NHP2, PUF60, GOLGA7, OR10G3, ADM5, DNM1L,
SCML4, ZNF839, WDR13, HBG2, MYLIP, TPI1P2, PHACTR3, STK25, POLR2G, MED15, CLBA1, PACS1, PPM1K, KIFBP, GNG3, LSG1, POLE4, EVI5L, ARHGDIG, ZNF449, GPS2, MCRIP1, SPIN1, UBA1, SATB2-AS1,
TP53, NDUFA11, MEIS3, MRM3, IVD, FAM32A, GRIK3, SOX12, CCN2, EIF2AK4, BRD3, DCAF7, DDX51, PINK1, RXYLT1, TMEM9, TTYH1, HBG1, DOK5, DDT, DNAJB2, GPT2, TIMM17B, BHLHA15, NLE1,
PAF1, CRHBP, TNFAIP1, ZFR, RHCG, TSLIG3A, ABCF1, RCOR2, UTS2B, TUBA1A, MAP1LC3A, CLPS, KIF21B, H4C11, PPP1R13B, MPV17L2, BOD1L2, LOC644172, SPIC, LRP1B, LAIR2, ZFYVE21, NUDT2, HTR1A, BOLA1,
PPP1R26, BAD, MTCP1, OR6N2, UBE2D2, PMS2P4, CDK7, LRSAM1, NSFL1C, ADAMTSL3, LYPLA2P1, SPATA33, BCAS3, STIM1, PSMB3, GMFB, ERAL1, NRDC, CYP1A1, SH3GL3, TNNT1, LOC100288570, SLC39A3, WDR54, B3GALT2,
VKORC1L1, VPS25, XPO5, TPRG1L, PMS2P9, SLC35B1, NIP7, CCDC124, PGA3, COL16A1, MYOM2, SEMA4F, LRFN2, SAP30BP, CCDC137, NAA80, LINC00320, PGAP6, DNPEP, VPS37D, GLI4, PPFIA3, DGCR6L, NTSR1, TNNT3,
LMAN2, ASB1, ODC1, TMEFF2, EEIG2, BTBD2, PPIA, MCUB, RAPGEF1, MRPL10, CHPF2, TMEM233, ETF1, CCNYL1, DPH2, OSR1, FASTKD4, BACC1, JAG2, PRRC2A, FBXW9, PLD3, ZNRD2, AP3M2, HCLS1,
MON1A, ACAA1, PDZRN4, ADSS2, SBF1, FAM50A, XRCC6, CLPSL2, SLC25A48, ECHS1, PTOV1, ARHGAP35, MTX1, ATG9A, GPN2, NIPSNAP1, PNO1, LINC00260, QTGAL, TMSB10, DTL, GPAA1, COG1, RUVBL2, RNA28S5,
SLC17A8, EOLA1, EMC8, GTPBP4, WNT10B, CES5A, CHRNB1, MIF, FLRT1, DNAH1, SKIC2, EXOSC5, AKR1A1, LMO3, CDH10, ACADS, AP2M1, MTCH1, TSKU, IFI6, SIGLEC11, GNL2, TRAPPC1, TNNI2, MZT2B,
CPLX3, LZTR1, VASH1, LINC00294, AP2A1, ACAT1, NPY, PLA2G4A, FLJ16124, RPS2P32, SLIT1, SLC17A7, AKIRIN2, TXN, MAPKAPK5-AS1, POP4, SUV39H1, COMMD4, ZC3H12B, DGCR6, BTBD10

Low expression (1093):
AP5M1, OR2M2, OR1I1, RNF207, WFDC3, CCL18, BLOC1S5, HMGN3, FHIP1A, VSIG10L, OR5M9, CYSLTR2, ZNF792, HOXB4, SLC17A9, CAMP, PMS1, TAS2R9, IQCF2, C10orf67, CDKN2A-AS1, ZNF840P, LINC01588, ITGA4, EN2,
DCDC1, FRAT2, TCF19, ALPG, EOMES, LOC100129434, POLR1HASP, C10orf62, FUT2, SLC35G5, MDFI, C12orf56, DUSP8P1, ZNF137P, FITM1, MAGEA12, MMP7, TBATA, LRPPRC, ACKR4, KRTAP5-2, HMX2, KPRP, IREB2, C20orf204,
ZXDB, GPR52, CCL14, DKFZP434A062, SMAD6, ADAM6, CELA3A, SGMS2, KIAA0087, ENPP3, STX11, LOC100128843, SBSN, LINC01002, FZD6, TAS2R5, LOC339059, LPIN2, THBS1, FOXB1, MYL4, OR10G8, AASDH, EXOC3L2, RNF183,
TSSK3, IRGC, HFM1, HERC3, SCNN1G, LINC00029, SPESP1, TLX3, OR14A16, ADORA2A, REM2, F7, APOA4, ARHGAP27, ZBTB42, EEF2K, SLC26A5, ESPN, LOX, DYTN, NBPF22P, GLYAT, CPA5, HCG4, GGT3P,
LMO7DN, TMED7, PSKH2, LALBA, C1QTNF8, MCOLN3, FOXN4, ST13P18, NUDT19, NEUROG1, CD300LB, KCNJ14, MMP25, SUZ12, NKAPL, FMO1, AGBL2, CATSPER4, NRK, LINC00304, FSD2, OPN1LW, SMR3A, SHANK2-AS3, LARGE2,
CALCA, GOLGA8O, OR8H2, LINC00602, SELE, GSTA5, ANKRD52, TSPAN32, SP140L, RP1L1, MIXL1, ITIH1, FSAF1, NDNF, SLC22A7, MTMR11, LTB, LOC441455, DPEP1, KRTAP5-9, FLJ13224, FGF4, HYAL1, IL22RA2, SULT1C2,
SVOPL, HSD17B13, KIF11, DKK4, OR51S1, ITIH6, FLYWCH2, TRIM4, ROPN1B, LINC00687, EPHA1, CCDC69, BAGE, PCNX4, SLC5A6, CXCR5, VASP, CYP7A1, OPN1MW, LGALS13, TAAR8, CIROZ, DRC12, SCGB2B2, TCAIM,
RAET1K, TBX15, OR10P1, LDHAL6A, TMEM89, IYD, EPM2A, ARL6IP6, SDHD, CLEC4M, SHISA3, SPOCK2, TNXB, OR11H4, ZNF699, ZNF791, ZC4H2, PPIP5K2, IL15RA, OTX2, BCL2L10, MAB21L1, S100A7, PKN3, SEC24A,
NANOGP1, CTBP1-DT, KIF20A, CROCCP3, DDX3X, LINC02078, VN1R2, BUD13, SPRR4, ATP1B4, LOC646938, FAR2P1, VTN, MLLT1, CCDC66, EIF5AL1, SECTM1, VSX1, NFIL3, ZNF341, ZDHHC1, HNRNPK, AMELY, NR6A1, SHLD2,
CCR7, PRCD, BARX2, HMGB3P24, BCL9, GALR3, RASSF9, IRX4, CLCF1, GJB7, LOC728470, OR14C36, WDR93, CKM, ACP3, OR2T27, UCA1, CHIA, ZNF592, GABRA6, KRTAP10-11, ZNF623, ENO4, C16orf54, PPBP,
SLC22A5, ZNF740, GZMM, RRM2, OR2M7, JADE3, CNGA1, MIMS2, NHSL2, DKFZP434F142, LINC00315, SYCP3, TSNARE1, GNRH2, CLIC6, C22orf42, ADGRF3, ZNF295-AS1, S100A9, MID2, GDNF, PRSS55, NEB, UBOX5, SLC6A10P,
LOC100132240, DISP1, TRABD2B, H6PD, LOC340085, GBP6, EOGT, PRSS30P, SPANXA2-OT1, FAM216B, HSPC081, XIRP1, NAPRT, WDR97, FGF3, CCL22, CASP8, PLEKHA8, SNHG14, SCGB1A1, HNF1A-AS1, KIRREL1, LOC283588, KLK3, PAPOLB,
HASPIN, SCP2D1-AS1, ADAMDEC1, LENG9, KLHL34, TMEM61, KCNK7, PTPN22, LEPROTL1, MIR4453HG, GSC2, NFATC2, STK26, TBC1D4, ZNF442, OR2T6, GSR, FERMT3, ACKR5, SMCP, ADGRG2, ABCA10, CIPC, PHC3, IL17RA,
RNPS1P1, ZNF75A, CERKL, KRTAP13-1, EVPLL, LCE4A, UBXN2A, FABP4, BLTP3A, RHBDD3, BIRC7, MSLN, MROH5, LINC00608, LCE1C, SPATA32, ZNF486, CXCL17, CASQ2, UPF2, EOLA1-DT, HOXB3, TEX44, CHRNA5, OR2Y1,
SLC5A5, MMP11, LIN28A, ART5, OPRD1, PDE6G, CFAP65, CASP4, OR2M3, TM6SF2, AGBL3, APOL1, LOC389834, THAP7, UFSP1, IPO5P1, B3GNT8, KLRA1P, C4BPA, APOBEC3B, LINC00442, CTAGE10P, LPO, PATL1, KRTAP11-1,
ENTPD5, LINC00663, KRT3, GPX5, TMEM150B, PHKA1, SLC20A2, DRD4, BMS1P1, ZNF846, OTP, LOC100049716, KRTAP1-3, OR5K3, LINC01249, SLC35F4, LINC00472, HSPA4L, OR4D6, TMEM40, ZBTB1, CEACAM19, CCDC126, KRTAP5-8, ARHGAP29,
AZI2, C16orf82, USP27X-DT, POTED, SWSAP1, ZFAND1, P2RY4, KRTAP4-12, ZCCHC8, EEF1AKMT3, DGKK, OR8S1, MROH6, LTB4R, SRFBP1, EBF3, LOC157562, OR1S1, ASB10, TIGD1, R3HDML, ZFY, TRIM63, KLK4, STAG3L4,
TMEM191B, KRTAP9-4, PRSS50, MYADML, USP29, UGT2B17, IL38, PRUNE1, PANX3, DNAH10, NTMT2, ACTL8, NOX5, ZNF772, HOXB9, GPR150, NUSAP1, GGT2P, RORC, SYS1, LRIG2, NOM1, HOXC5, ISM2, LINC00261,
YTHDF1, NUDT12, SMIM3, AURKB, SIKE1, SFXN1, CD27, HOXD9, SLC16A6P1, ZBTB49, LOC100128816, ZNF607, MNMIP1, SLC67A1-AS, NIBAN2, TRAPPC3L, ZC3H8, LOC439951, TTC21B, CYP2W1, TAF5L, KRTAP9-8, FASTKD5, LINC00310, SPRR2E,
SPRY3, C10orf53, KCNK15, LENG8, SIGLEC17P, CREBRF, UCP3, OR4D2, DNAI1, PGGT1B, SPDYE2, LENEP, BPIFB2, CLEC12A, ZNF16, FBXL19, DUSP4, PMCH, GABRR3, LOC338620, LIG4, PHOSPHO1, FSCB, PHF5A, LMAN1,
ANO2, CYP4B1, PPP1R15B, ITIH3, TGM7, GNRHR, COG3, ZNF443, TMEM175, CHST4, PRSS42P, OR4N3P, ZBTB25, CLDN9, RNF217, MGARP, USP45, UNK, MAP3K1, HNF1A, KDM2A, TMEM37, IGKV1D-8, ZNF273, KRTAP4-11,
WDR81, CYP11B1, CALML5, ARIH1, DACT2, KRT78, ACTBL2, XCR1, ESM1, CCNC, C1QBP, KCTD14, KRTAP9-2, ACADSB, HLTF, GPR32, SLC6A16, COX4I2, TFDP2, CD93, NPW, OSTCP1, HAND2, FHDC1, ZNF283,
TTTY3B, IQUB, LRCH4, LY6K, NKX2-8, SPINK6, RARA, CCR10, NUCB2, CCDC61, VWDE, UTF1, HES7, TET1, MEX3D, XYLT2, POMC, OR13C2, CCDC81, VGLL3, AP4E1, THRSP, NXF2, PGK2, MCCC2,
HSD11B2, TJP3, CABP5, DKKL1, CD46, SLCO6A1, SAV1, CRTAM, ADH1C, KASH5, APOA5, OR2A12, GLTPD2, SGPP2, WT1-AS, PCDHA8, PCGF2, OR6Q1, TMX1, METTL15, LOC100128174, TOMM20L, LSMEM1, DENND4B, NANP,
RSPH6A, LYSET, CCDC89, LINC02913, FAM180A, SIGLEC7, USP17L8, TFDP1, MYF6, AMBP, SLFN11, NDUFB4, ZNF468, ZNF714, TCTN2, TTC39B, GSTA2, PNPLA5, CSNK2A3, CSDC2, ATF6B, LRRC32, PSORS1C2, PPP1R3D, NCCRP1,
SLC14A2, GPR119, LINC00475, PLA2G2C, CCNT2, LPXN, LINC01278, SPAG1, KIF2C, BTN2A1, STK36, ADAMTS7P3, TEKTIP1, TVP23C, LOC100134173, LIN9, TLNRD1, MAMSTR, LOC100130093, TEKTL1, BEST4, GALNT3, RAB39A, LOC728100, VEGFC,
NKX2-5, LOC646513, DND1, TAS2R41, SAXO2, TRIM67, IFT56, SLC10A7, DLX4, NPY4R, ZNF732, GATAD2A, GLRA1, MPC2, SFTPA1, GRPEL2, HGC6.3, SLC34A3, GRXCR2, MASP2, MAS1L, ANG, SLC5A10, SLC38A6, AVP,
KLF12, CFAP161, TMEM69, IL17RE, ZNF383, FAM194C, ZNF862, DYNLT5, SOX7, CCDC78, TBX5, SEMG2, PLA2G5, FAM151A, DPT, LOC649305, JAK1, CAAP1, IL7, S1PR2, PKD2L2, NXF5, SERPINF2, SLC25A16, PCDHGB8P,
SLC16A11, PGCKA1, GBP7, LRRC37A3, MSI1, ZMYM4, KRTAP4-1, OR6C76, CD70, COX8C, COMMD6, OR6X1, SPATA2L, LOC644450, CD209, CDH15, C19orf25, FGF7P6, OR1J4, LOC493754, SUPT20HL1, ZBTB7C-AS2, MYBL2, LGR6, HTR6,
PHGR1, DCAF8L1, SLC19A2, RIPK4, LEKR1, SPINT3, USP8, GPR157, PLEKHA3, KCNJ4, GCNT2, JHY, ZNF556, TNFAIP8, ARTN, PPBPP1, RBL1, ERICH4, TMEM151B, TRIM72, CCDC97, SNX33, NRG2, CMTR2, DIRC1,
TFF2, DUX4L3, ALKBH1, GFRAL, CKAP4, STAC3, DEFB121, TCAF2, MINAR2, BHLHE23, ZNF610, XRCC6P5, TOP1P1, SCGB2A2, ATP8B2, SNAI2, SLC4A1, VEGFA, OR2B11, KIAA1143, NPBWR1, PRSS58, OR1F1, NHLRC2, TAF2,
AFG2A, RAB42, CROCC, SMAD7, UGT2B28, SPRR1B, KRT4, ZAN, KRT13, AVPR2, TMEM182, MAB21L3, ZNF420, VAMP4, LOC341378, CD200R1, FUT3, ARHGAP27P1, FBXL6, FYTTD1, PCMTD1, TEX13B, PTPN20, SLC6A3, ROPN1,
UGGT1, ACCSL, ZBTB33, BEND6, OR6N1, RB1, PRLH, ZNF676, FRAT1, SLC25A47, LRRC3, DLX3, SPINK7, H3C7, LOC100131471, SPATC1, XIAP, KCNG2, HSPB9, KAAG1, C7, SLC1A7, LETM2, HYLS1, KRTAP10-8,
RUNDC3B, G0S2, FOXA3, TCEANC, HMGB4, BARHL1, C3orf22, CTSZ, AKNA, KLK8, NHSL1, FAM217A, RPP25L, SLC22A25, LOC100131582, HLA-DPB2, WDR89, JARID2, TMEM51, ZNF182, PUS10, IL12RB1, KLK14, SLC22A11, LRRC49,
TMEM229B, DUOXA1, FSCN3, VIRMA, TARS1, ZP2, SDHC, SUN5, FOXC2, IDH1, LOC284009, ZFHX2, GOLPH3, ADGRF1, ALG2, WFDC10A, CCDC40, SLC18A1, IFNLR1, WDR38, CERK, RRH, SLC22A12, SLAMF9, EGFR,
NUCKS1, ASCL5, VWA8, GALNT13, TBC1D16, PATE3, OR52R1, FLT4, PICSAR, SGO2, CATSPER3, OR52N2, PPTC7, KIAA0586, UCN3, THNSL1, FUT8-AS1, LOC646999, SV2C, HIBADH, GFM1, GJB2, CALML6, BORCS8, HMHB1,
KDELR3, ZNF816, FNDC11, A2ML1, TPTE2P1, TBX10, ZNF681, FLJ20712, LOC645752, RFX5, OR7C2, DES, SOCS1, ZNF81, CRACR2B, ACER1, C9orf43, SLC51B, PRSS47P, SLC35B3, LY6G5C, SLAIN2, CHSY1, FAM43B, PTPN12,
TP53TG3, FUT5, LOC401913, PCTP, COL14A1, FAM157A, HPX-2, SCLY, AMIGO3, LOC643923, CPA4, HYMAI, CLCA1, ZNF788P, NAGS, RNLS, STYXL2, WWP1, CBR4, CLVS1, EVX1, BMF, WASHC2C, SNX25, C21orf58,
CILP, ZNF34, SH2D6, PRSS56, CRCT1, C16orf78, DOK3, GCGR, MKRN2, RCC2, CXCR3, CTRC, ELK3, GUCD1, DNAI3, PSMB11, HOXA2, CMPK1, ABCG1, ZNF597, CCDC170, GORASP1, ZNF595, CASP16P, ASB16,
KCNQ4, SYT2, SMTNL1, GLB1L2, ONECUT3, FKBP6, DNAJB13, OR52W1, FFAR1, SLC22A20P, ZBTB39, KRABD1, CRYBB3, ADRB3, GHSR, PBRM1, RREB1, COLEC12, LMAN1L, TERT, AKAIN1, CDC37L1, NME3, RPL3L, TMEM82,
PM20D2, SPSB2, SLC18A2, PIK3R3, UNC119B, LINC02870, HMX3, NDUFAF4, YIPF5, MAPT-AS1, LMBR1, INHBA, LSM5, FLT1, NEXN, IFNE, TSKS, GDPD4, ARHGEF39, MAP1LC3C, ZNF580, FAN1, LOC732272, ARL5B, PEX10,
ZNF485, SLFNL1, TRIM64EP, ADAMTS5, NR5A2, IGF2BP1, SCAND2P, PKMYT1, CATSPERT, SLC30A6, LOC100130938, MRGPRF, KLHL15, KRT18P55, ADORA2A-AS1, SCP2, MON1B, FAM13B, SPRR3, DEUP1, CPLX4, TMEM43, ELMOD2, LINC00467, IDO1,
C3orf38, FBXO42, AQP4-AS1, SENP7, ZNF630, FUT6, TMPRSS12, IRX3, CFI, ANKRD17, MUC3A, NHERF2, LACTBL1, CLASP1, AJUBA, CBY3, ANO9, LOC284912, NUP54, LIAS, HNRNPKP3, LMNB2, DGKQ, FBXL14, PRELID3B,
CYB561D1, RABGGTB, CRYBA2, FNDC3A, ZNF582, FBXL4, ZNF829, PROSER2, MSL2, TNKS, DSE, SHOX2, TNF, OR6W1P, ZNF571, AKR1B10P1, CNNM2, UBR5

Set: posterior orbital gyrus, right
